20460173-ImmPortTNFFamilyMembers
Homo sapiens, Harmonizome dataset GeneSigDB Published Gene Signatures

Study: PMID:20460173
Link: http://genesigdb.org/genesigdb/signaturedetail.jsp?signatureId=20460173-ImmPortTNFFamilyMembers
Set type: PubMedID
Association: gene-PubMedID associations by PubMedID of publication reporting gene signature
Measurement: association by data aggregation

Genes (12):
TNFSF18, TNFRSF11B, TNFSF11, TNFSF13, TNFSF10, TNFSF14, TNFSF4, TNFSF15, TNFSF9, TNFSF8, TNFSF13B, TNFSF12
